calcium:manganese antiporter activity
Mus musculus, Gene Ontology annotations

Catalysis of the reaction: Ca2+(in) + Mn2+(out) = Ca2+(out) + Mn2+(in).

Identifier: GO:0140983
Synonyms: manganese:calcium antiporter activity
Parent terms: is a manganese ion transmembrane transporter activity; is a calcium:monoatomic cation antiporter activity
Aspect: molecular function
Evidence codes: EXP inferred from experiment; IEA electronic annotation; ISO sequence orthology; ISS sequence or structural similarity

Genes annotated directly (1):
- Slc30a10 (solute carrier family 30, member 10): enables, EXP PMID:28461334; ISS; IEA; ISO
